Gene set: adrenal hypoplasia
Species: Homo sapiens
Database: Harmonizome dataset HPO Gene-Disease Associations
Description: Developmental hypoplasia of the adrenal glands. (Human Phenotype Ontology, HP_0000835)
Link: http://compbio.charite.de/hpoweb/showterm?id=HP:0000835
Set type: phenotype
Association: gene-phenotype associations by mapping disease genes to disease phenotypes
Measurement: association by data aggregation

Genes (14):
WASHC5, SIX3, ZMPSTE24, GLI3, LMNA, CDKN1C, TBC1D7, CILK1, NR0B1, NSDHL, PEX1, MKS1, TBX19, BMP4
